Disease: keratosis follicularis spinulosa decalvans
Species: Mus musculus
Database: Alliance of Genome Resources disease annotations
Description: A keratosis pilaris atrophicans that is characterized by scarring alopecia of the scalp, eyebrows, and axillae, sometimes associated with photophobia and keratoderma.
Identifier: DOID:0080753
Parent terms: is a keratosis pilaris atrophicans; is a keratosis follicularis
Child terms with annotated genes: X-linked keratosis follicularis spinulosa decalvans (1)
Evidence codes: IEA electronic annotation

Associated genes (1):
- Gnpnat1 (glucosamine-phosphate N-acetyltransferase 1): implicated via orthology, IEA based on GNA1 (Sce)

Further genes annotated to more specific terms (1):
- Mbtps2 (membrane-bound transcription factor peptidase, site 2)
